ketosteroid monooxygenase activity
Macaca mulatta, Gene Ontology annotations

Catalysis of the reaction: O2 + NADPH + progesterone = H2O + NADP+ + testosterone acetate.

Identifier: GO:0047086
Parent terms: is a oxidoreductase activity, acting on paired donors, with incorporation or reduction of molecular oxygen, NAD(P)H as one donor, and incorporation of one atom of oxygen
Aspect: molecular function
Evidence codes: IBA biological aspect of ancestor; IEA electronic annotation; ISS sequence or structural similarity

Genes annotated directly (5):
- AKR1C1 (aldo-keto reductase family 1, member C1 (dihydrodiol dehydrogenase 1; 20-alpha (3-alpha)-hydroxysteroid dehydrogenase)): enables, ISS
- AKR1C2 (aldo-keto reductase family 1, member C2): enables, IBA
- AKR1D1 (aldo-keto reductase family 1 member D1): enables, IBA
- LOC711440 (aldo-keto reductase family 1 member C3): enables, IBA; IEA
- LOC722496 (aldo-keto reductase family 1 member C8): enables, IBA
